# PDGFRB (platelet derived growth factor receptor beta)

Organism: Homo sapiens
Source: KEA3, mentha library
Content: binding partners from mentha

Interacting proteins (102):
ABCD4, ACVR2B, ANKLE2, ATP6V0C, ATR, BCLAF1, BMPR1A, CAV1, CAV3, CBL, CBLB, CEP76, CGRRF1, COPA, CRK, CRKL, CTDNEP1, DEPDC1, EGFR, EIF2AK2, ERRFI1, FGD6, FNDC3A, FOXK1, FOXK2,
FYN, GRB10, GRB14, GRB2, GRB7, GRK2, HELLS, HSP90AA1, HSP90AB1, HUS1, ITGB3, KLHL12, KPRP, KRT31, KRT34, KRTAP10-9, KRTAP12-3, KRTAP4-12, LACC1, LAPTM4B, MFGE8, MYO1E, NCK1, NCK2, NEDD4,
NHERF1, NHERF2, NOP9, NTRK1, PDCD6IP, PDE3B, PDGFA, PDGFB, PDGFRA, PDGFRB, PIK3C2B, PIK3R1, PIK3R2, PIK3R3, PLCG1, PTEN, PTPN1, PTPN11, PTPN12, PTPN22, PTPN6, PTPRB, PTPRC, PTPRE, PTPRG,
PTPRJ, PTPRK, PTPRO, PTPRR, RAF1, RASA1, S1PR1, SH2B2, SH3KBP1, SHC1, SLA, SNX1, SNX2, SNX4, SRC, STAT1, STAT3, STAT5A, TNK2, TRIP6, TYW1, UBB, VAV1, VAV2, VAV3,
YES1, ZZEF1
